# GLYR1 (glyoxylate reductase 1 homolog)

Organism: Homo sapiens
Source: ChEA3 tissue library, lymphatic
Content: genes co-expressed with the factor in samples of this tissue

Co-expressed genes (300):
HNRNPM, TAF15, EIF2AK1, DRAP1, UBQLN4, RAB11B, SART1, FIZ1, PDAP1, YBX1, GNAI2, HNRNPA2B1, NSUN2, ANP32A, ZC3H18, IKBKGP1, PPM1G, EIF4HP1, GNRHR2P1, U2AF2, SET, KPNB1, HNRNPA3, CDK11B, MT-ND4,
CTSZ, C22orf46P, ARMCX6, DYNLL2, PRPF19, NCBP2, ERP29, MT-ND5, EIF5B, SMARCE1, RP11-51F16.8, PHF23, RPS10-NUDT3, SMARCB1, SAP30BP, TWNK, HNRNPA1, GTF2IP4, NPM1, CBX3, CTB-50L17.10, CALM3, MTATP6P1, DHFR, MT-ND6,
HNRNPUL2, CFAP53, ZNF804A, SMARCD1, ILF3, AP000275.65, MAGEF1, NMT1, HDGF, KMT5A, MT-ND2, KHDRBS1, SFPQ, HNRNPA0, RPL7P1, RP11-305B6.1, CCDC112, LSM14B, NAT10, PABPN1, SF3A2, NOC2L, REXO4, UPF3A, KHSRP,
MS4A8, SEPTIN9, TRIM74, HDAC1, SRP9P1, CHMP7, FAM3C2P, CHMP4B, HNRNPA3P1, SMN2, RP1-241P17.4, PSME3IP1, MT-ND1, PPP1R18, PES1, UBP1, SSB, HNRNPD, ABCD1P4, PRR36, DDX42, SPINDOC, TOP1MT, MT-CO1, RP11-756G12.1,
EIF3J, MT-CO2, CCDC42, RP11-474G23.1, SYNCRIP, NONO, NDUFAF2, CCDC137, HNRNPH2, EIF1P3, HNRNPA3P10, MARCKSL1, RBM8B, YKT6, PGBDF, RP11-318A15.7, GNB1, RP11-134F2.8, HNRNPA1P13, TSR3, DDX54, RPL6, AC079776.4, RPL22, PPP1R17,
ZC3H15, HNRNPA1L3, RPL7P9, RPL18AP3, TOP1, PRKCSH, UTP14A, CBX1, RP11-570P14.1, RP4-613B23.5, BAG6, H3-3A, ZC3H7B, RAB5C, SETD1A, TSLIG3A, ACTR2, CD79B, MYO1E, UBE2G2, PSMD3, DHX38, SOX11, GPATCH4, RP11-876N24.1,
TPT1P12, RPL39P5, SUMO2P7, DNAJC14, RPL14P1, SCAMP5, BANF1, SOBP, RPL12P16, NFE2L1, RP11-461G12.2, RP11-64B16.2, AKR1A1, ZNF768, FTH1P2, RPL21P129, NAGK, HDAC2, RBM10, ADM2, TPT1P13, GAR1, EEF1GP1, ENTR1, TAF6,
ZNF853, ATF6B, AATF, GNL2, RP11-181C21.4, CDCA7L, MORF4L1, SLC25A6, SOX12, RUFY1, FABP5P1, SRRT, CACTIN, HNRNPA3P3, ZMAT2, VARS2, HNRNPR, HMGN1P37, TRIM44, FUNDC2P2, AC009963.5, CDV3, RP11-111F16.2, PJA1, HNRNPH1P1,
DDX1, CTD-2410N18.5, SCAF1, EIF3C, RPL7P23, ZACN, VHL, COTL1, NSA2, AHSA1, DTX1, HNRNPA1P20, EFCAB14P1, PHRF1, MTIF2, PHF5A, XXBAC-BPG181M17.5, PPIG, TAF4, FCF1, HNRNPA3P5, CFDP1, MAGED4B, GSK3A, RAD23B,
FTSJ3, ZNF428, CBX8, RANBP3, TSLIG3B, DBN1, ENSA, CCDC191, HNRNPA1P28, ERGIC1, NEIL2, EIF5A, IPO7P2, RP11-471L13.3, MDK, CARM1, HNRNPH1, HNRNPA1P67, HNRNPA1P16, SUPT5H, SNRPEP6, CNFN, RP11-73M18.2, SUMO2P4, LTV1,
UBXN1, ILF2, PBX2, SERBP1, RAC1, SNX3, VTI1BP1, DAP3P2, RPL7P4, DNMT3A, CCZ1, PPM1J, MEN1, NPM1P27, GDI2, NCOA5, WDR5, C1QBP, RRS1, MYBL2, EEF1A1P36, HNRNPUL1, HNRNPAB, MATCAP1, DNAJC11,
AC105052.1, CD2BP2, C11orf58, AC090498.1, UBE2E1, MEX3A, COL9A3, SUPT6H, RPS17, RP11-134F2.7, BTK, VPS72, RPL12P26, TMEM151B, SHLD2P3, SRP72, ESF1, CCDC106, MIS18A, RDH14, RP11-113D6.3, RP11-216L13.17, FNDC8, CHERP, RP1-89D4.1
